PMC5989375-12920 2018 369 MOESM2 ESM.docx-0-Up-regulated Genes
Homo sapiens, Enrichr library Rummagene signatures

Study: PMC5989375
Set type: gene sets mined from supplementary tables of open-access papers
Resource: https://rummagene.com/

Labelled up (49):
PIH1D1 NIBAN3 FCRL1 HNRNPL GIGYF2 NIPSNAP1 FAM193B ENGASE WWP2 NOC3L ACSF3 AGTPBP1 FAM107B LTBP3 PIK3R5 KLHL7 TRAPPC11 ALG8 DBNDD2 ADCY7 RARG SCFD2 MEMO1 PRDM2 RNF126
FCRL2 CIITA STRBP RCOR3 EGF DDX49 EEIG1 TSPOAP1 PTPA RNF170 PLD4 TBKBP1 ZNF420 MS4A1 RTCB INTS2 RPS27 ACACA THOC7 WDR44 CD22 HERC1 TCTN3 GPR132
